Organism: Homo sapiens
Source: Harmonizome dataset TISSUES Text-mining Tissue Protein Expression Evidence Scores
Set type: tissue
Association: protein-tissue associations from automated text-mining of biomedical literature
Measurement: association by text-mining

Genes (99):
CLDN5, OCLN, TJP1, ICAM1, CDH5, BEND5, CAV1, VCAM1, ARL5B, SLC35F2, ABCB1, CCL2, CLN5, CAV2, BEND3, VWF, TSC22D1, TNF, PTK2, MAEA, SELE, KNG1, ITM2A, GRK3, ARHGEF1,
MMP9, RHOA, TAT, GRK1, RNF19B, AJUBA, CLDN1, CLDN7, EFNA4, ANGPT2, CRTAM, ESAM, SCARB2, IL1B, ALB, PLAT, CCR5, HBA1, HSP90B1, CD36, INTU, MYLK, HBA2, EDN1, AKT1,
FLT1, ANGPT1, THBD, NOS3, SCARB1, MAP2K6, CXCL12, UBR1, RTKN, PLG, CADM1, MMP2, ICAM2, TF, AGER, NMBR, EFNA3, CD44, SLC2A1, TRPS1, KDR, FHL1, P2RY10, KRT83, SRC,
FGF2, F3, FN1, PTGS2, IFIT1, MSN, MAPK1, CCR2, S100A10, RAC2, ENO3, ITGA4, HDC, TIMP1, NRP1, APOA1, SDC2, DBN1, MYLK3, DNAH8, NOVA2, PCSK6, MCAM, MRPS7

Gene set: brain microvascular endothelial cell
